intracellular cyclic nucleotide activated cation channel complex
Caenorhabditis elegans, Gene Ontology annotations

A protein complex that forms a transmembrane channel through which cations ions may pass in response to an intracellular cyclic nucleotide binding to the channel complex or one of its constituent parts.

Identifier: GO:0017071
Parent terms: is a cation channel complex
Aspect: cellular component
Evidence codes: IBA biological aspect of ancestor

Genes annotated directly: part of, IBA (6):
- che-6 (Cyclic nucleotide-binding domain-containing protein)
- cng-1 (Cyclic nucleotide-binding domain-containing protein)
- cng-2 (Cyclic nucleotide-binding domain-containing protein)
- cng-3 (Cyclic nucleotide-binding domain-containing protein)
- tax-2 (Cyclic nucleotide-binding domain-containing protein)
- tax-4 (Cyclic nucleotide-gated channel)
